Organism: Candida parapsilosis CDC317
Source: Gene Ontology annotations
Aspect: molecular function
Evidence codes: IEA electronic annotation

Genes annotated directly: enables, IEA (6):
CDC60, CPAR2_703820, CPAR2_802020, ILS1, NAM2, VAS1

Further genes annotated to more specific terms (1):
CPAR2_102500

GO term: aminoacyl-tRNA deacylase activity
The hydrolysis of an incorrectly aminoacylated tRNA.
Identifier: GO:0002161
Synonyms: aminoacyl-tRNA editing activity
Parent terms: is a carboxylic ester hydrolase activity; is a catalytic activity, acting on a tRNA; is a deacylase activity
Child terms with annotated genes: D-aminoacyl-tRNA deacylase activity (1)
